regulation of cell shape
Drosophila melanogaster, Gene Ontology annotations

Any process that modulates the surface configuration of a cell.

Identifier: GO:0008360
Parent terms: is a regulation of cell morphogenesis; is a regulation of biological quality
Child terms with annotated genes: regulation of embryonic cell shape (30); establishment or maintenance of cell polarity regulating cell shape (3)
Aspect: biological process
Evidence codes: IBA biological aspect of ancestor; IMP mutant phenotype; TAS traceable author statement

Genes annotated directly (20):
- Abl (Abl tyrosine kinase): involved in, IMP PMID:17202187
- Cad86C (Cadherin 86C): involved in, IMP PMID:18539010
- capt (capulet): involved in, IMP PMID:10847682
- dpp (decapentaplegic): involved in, TAS PMID:15867930
- ed (echinoid): involved in, IMP PMID:15809032
- fog (folded gastrulation): involved in, IMP PMID:16123312
- htl (heartless): involved in, IMP PMID:15128660
- Moe (Moesin): involved in, IMP PMID:23857773; IBA
- msn (misshapen): involved in, IMP PMID:9047354
- mys (myospheroid): involved in, IMP PMID:19903692
- nullo (nullo): involved in, IMP PMID:16123312
- ovo (ovo): involved in, IMP PMID:12915226
- pbl (pebble): involved in, IMP PMID:15128660
- Pten (Phosphatase and tensin homolog): involved in, IMP PMID:23707736
- raw (raw): involved in, IMP PMID:9806782
- RhoGEF2 (Rho guanine nucleotide exchange factor 2): involved in, IMP PMID:16123312
- rib (ribbon): involved in, TAS PMID:11598957; IMP PMID:9286684; IMP PMID:9806782
- Rok (Rho kinase): involved in, IMP PMID:16123312
- ttk (tramtrack): involved in, IMP PMID:19934014
- wts (warts): involved in, IMP PMID:7698644

Genes annotated directly: involved in, IBA (6):
- Mer (Merlin)
- PlexB (Plexin B)
- Rac1 (Rac1)
- Rac2 (Rac2)
- RhoBTB (Rho-related BTB domain containing)
- RhoL (Rho-like)

Further genes annotated to more specific terms (28):
bnk, bsk, cta, dia, Dok, dyl, FER, hop, m, mey, Mtl, neo, nyo, parvin, PDZ-GEF, pyd, Rab11, Rab35, Rap1, Rho1, scaf, Shark, sktl, slpr, tyn,
upd1, WASp, zye
